Organism: Homo sapiens
Source: Enrichr library Enrichr Users Contributed Lists 2020
Set type: gene lists contributed by users
Resource: https://maayanlab.cloud/Enrichr

Genes (145):
- ALDH3B2 (aldehyde dehydrogenase 3 family member B2)
- ALOX15B (arachidonate 15-lipoxygenase type B)
- ALOXE3 (arachidonate epidermal lipoxygenase 3)
- ANXA8 (annexin A8)
- ANXA8L1 (annexin A8 like 1)
- AP1M2 (adaptor related protein complex 1 subunit mu 2)
- APLP1 (amyloid beta precursor like protein 1)
- ARHGAP8 (Rho GTPase activating protein 8)
- ASPHD1 (aspartate beta-hydroxylase domain containing 1)
- ATP6V0D2 (ATPase H+ transporting V0 subunit d2)
- BAIAP2L2 (BAR/IMD domain containing adaptor protein 2 like 2)
- BIK (BCL2 interacting killer)
- CALB2 (calbindin 2)
- CALML3 (calmodulin like 3)
- CALML5 (calmodulin like 5)
- CAPG (capping actin protein, gelsolin like)
- CDA (cytidine deaminase)
- CEND1 (cell cycle exit and neuronal differentiation 1)
- CES1 (carboxylesterase 1)
- CES1P1 (carboxylesterase 1 pseudogene 1)
- CHIT1 (chitinase 1)
- CLDN14 (claudin 14)
- CLIC3 (CLIC family member 3)
- CNFN (cornifelin)
- COL17A1 (collagen type XVII alpha 1 chain)
- CST6 (cystatin E/M)
- CXCL1 (C-X-C motif chemokine ligand 1)
- CXCL2 (C-X-C motif chemokine ligand 2)
- CXCL3 (C-X-C motif chemokine ligand 3)
- CYP4F22 (cytochrome P450 family 4 subfamily F member 22)
- DEFB1 (defensin beta 1)
- DNER (delta/notch like EGF repeat containing)
- EEF1A2 (eukaryotic translation elongation factor 1 alpha 2)
- FIBCD1 (fibrinogen C domain containing 1)
- FOSL1 (FOS like 1, AP-1 transcription factor subunit)
- FSD1 (fibronectin type III and SPRY domain containing 1)
- GJB3 (gap junction protein beta 3)
- HES2 (hes family bHLH transcription factor 2)
- IVL (involucrin)
- KCNK3 (potassium two pore domain channel subfamily K member 3)
- KLK1 (kallikrein 1)
- KLK10 (kallikrein related peptidase 10)
- KLK11 (kallikrein related peptidase 11)
- KLK13 (kallikrein related peptidase 13)
- KLK4 (kallikrein related peptidase 4)
- KLK5 (kallikrein related peptidase 5)
- KLK6 (kallikrein related peptidase 6)
- KLK7 (kallikrein related peptidase 7)
- KLK8 (kallikrein related peptidase 8)
- KNDC1 (kinase non-catalytic C-lobe domain containing 1)
- KPRP (keratinocyte proline rich protein)
- KREMEN2 (kringle containing transmembrane protein 2)
- KRT1 (keratin 1)
- KRT14 (keratin 14)
- KRT15 (keratin 15)
- KRT16 (keratin 16)
- KRT17 (keratin 17)
- KRT2 (keratin 2)
- KRT5 (keratin 5)
- KRT6A (keratin 6A)
- KRT6B (keratin 6B)
- KRT6C (keratin 6C)
- KRT78 (keratin 78)
- KRT79 (keratin 79)
- KRT80 (keratin 80)
- KRTDAP (keratinocyte differentiation associated protein)
- LCE3A (late cornified envelope 3A)
- LCE3B (late cornified envelope 3B)
- LCE3C (late cornified envelope 3C)
- LCE3D (late cornified envelope 3D)
- LCE3E (late cornified envelope 3E)
- LCN2 (lipocalin 2)
- LGALS7 (galectin 7)
- LGALS7B (galectin 7B)
- LY6D (lymphocyte antigen 6 family member D)
- MGAT5B (alpha-1,6-mannosylglycoprotein 6-beta-N-acetylglucosaminyltransferase B)
- MMP1 (matrix metallopeptidase 1)
- MMP3 (matrix metallopeptidase 3)
- NCCRP1 (NCCRP1, F-box associated domain containing)
- NIPAL4 (NIPA like domain containing 4)
- NPB (neuropeptide B)
- OCA2 (OCA2 melanosomal transmembrane protein)
- PANX2 (pannexin 2)
- PCSK9 (proprotein convertase subtilisin/kexin type 9)
- PDZK1IP1 (PDZK1 interacting protein 1)
- PHLDA2 (pleckstrin homology like domain family A member 2)
- PITX1 (paired like homeodomain 1)
- PKP1 (plakophilin 1)
- PKP3 (plakophilin 3)
- PLEKHN1 (pleckstrin homology domain containing N1)
- PRSS1 (serine protease 1)
- PRSS2 (serine protease 2)
- PRSS22 (serine protease 22)
- PRSS3 (serine protease 3)
- PRSS3P2 (PRSS3 pseudogene 2)
- PTGES (prostaglandin E synthase)
- PTPRU (protein tyrosine phosphatase receptor type U)
- RASAL1 (RAS protein activator like 1)
- RCN3 (reticulocalbin 3)
- RDH8 (retinol dehydrogenase 8)
- RHCG (Rh family C glycoprotein)
- S100A14 (S100 calcium binding protein A14)
- S100A2 (S100 calcium binding protein A2)
- S100A7 (S100 calcium binding protein A7)
- S100A7A (S100 calcium binding protein A7A)
- S100A7P3 (S100 calcium binding protein A7 pseudogene 3)
- S100A8 (S100 calcium binding protein A8)
- S100A9 (S100 calcium binding protein A9)
- SACK1C (scaffolding CK1 anchoring protein C)
- SBSN (suprabasin)
- SERPINB3 (serpin family B member 3)
- SERPINB4 (serpin family B member 4)
- SFN (stratifin)
- SHB (SH2 domain containing adaptor protein B)
- SLAMF9 (SLAM family member 9)
- SLC38A8 (solute carrier family 38 member 8)
- SLC7A4 (solute carrier family 7 member 4)
- SLPI (secretory leukocyte peptidase inhibitor)
- SPHK1 (sphingosine kinase 1)
- SPOCD1 (SPOC domain containing 1)
- SPRR1A (small proline rich protein 1A)
- SPRR1B (small proline rich protein 1B)
- SPRR2A (small proline rich protein 2A)
- SPRR2B (small proline rich protein 2B)
- SPRR2D (small proline rich protein 2D)
- SPRR2E (small proline rich protein 2E)
- SPRR2F (small proline rich protein 2F)
- SPRR2G (small proline rich protein 2G)
- SULT2B1 (sulfotransferase family 2B member 1)
- SYT5 (synaptotagmin 5)
- TACSTD2 (tumor associated calcium signal transducer 2)
- TFF3 (trefoil factor 3)
- TMEM151A (transmembrane protein 151A)
- TMEM184A (transmembrane protein 184A)
- TNNI3 (troponin I3, cardiac type)
- TNNT1 (troponin T1, slow skeletal type)
- TPSAB1 (tryptase alpha/beta 1)
- TPSB2 (tryptase beta 2)
- TRIM29 (tripartite motif containing 29)
- TWIST2 (twist family bHLH transcription factor 2)
- UCN2 (urocortin 2)
- VGF (VGF nerve growth factor inducible)
- WFDC5 (WAP four-disulfide core domain 5)
- WNT7B (Wnt family member 7B)
- ZNHIT2 (zinc finger HIT-type containing 2)

Gene set: Genes in MDK sig
